Relations of Homo sapiens IFI30 in curated interaction databases, through Pathway Commons

IFI30 interacts with ACTB (BioGRID) [PMID 33961781]; ARL4D (IntAct/BioGRID) [PMID 28514442, 33961781]; B4GALT1 (BioGRID) [PMID 26186194]; B9D1 (BioGRID) [PMID 26186194]; BRCA1 (IntAct/BioGRID) [PMID 26186194, 28514442, 33961781]; CD70 (BioGRID) [PMID 33961781]; CDRT15 (BioGRID) [PMID 26186194, 33961781]; CHST12 (BioGRID) [PMID 33961781]; COPS9 (BioGRID) [PMID 33961781]; CORO1B (BioGRID) [PMID 35831314]; CSNK1A1 (BioGRID) [PMID 35831314]; CXCL3 (BioGRID) [PMID 33961781]; DAPK1 (IntAct/BioGRID) [PMID 25852190, 26186194, 28514442, 32707033, 33961781]; DEFB104A (IntAct/BioGRID) [PMID 28514442, 33961781]; DEFB104B (IntAct/BioGRID) [PMID 28514442, 33961781]; DEFB118 (BioGRID) [PMID 33961781]; DEFB136 (BioGRID) [PMID 33961781]; DEPDC1B (IntAct/BioGRID) [PMID 26186194, 28514442, 33961781]; EGFL7 (BioGRID) [PMID 26186194]; ELP3 (BioGRID) [PMID 26186194, 33961781]; EOGT (IntAct/BioGRID) [PMID 26186194, 28514442, 33961781]; FAM120A (IntAct/BioGRID) [PMID 26186194, 28514442, 33961781]; FAM43A (BioGRID) [PMID 33961781]; FBLN1 (BioGRID) [PMID 26186194]; FOSL1 (BioGRID) [PMID 33961781].
IFI30 interacts with G3BP1 (BioGRID) [PMID 26344197]; G3BP2 (BioGRID) [PMID 26344197]; GFOD1 (BioGRID) [PMID 26186194, 33961781]; GOLGA8G (BioGRID) [PMID 33961781]; GTPBP2 (IntAct/BioGRID) [PMID 26186194, 28514442, 33961781]; HS1BP3 (BioGRID) [PMID 35831314]; KIFAP3 (IntAct/BioGRID) [PMID 26496610]; KRTAP4-12 (IntAct/BioGRID) [PMID 25416956]; LLGL2 (IntAct/BioGRID) [PMID 26186194, 28514442, 33961781]; MAGIX (BioGRID) [PMID 33961781]; MAX (BIND) [PMID 12808131]; MKLN1 (BioGRID) [PMID 26186194]; MPLKIP (BioGRID) [PMID 33961781]; MRPS7 (IntAct/BioGRID) [PMID 26186194, 28514442, 33961781]; MTMR6 (BioGRID) [PMID 27432908]; MYC (BIND) [PMID 12808131]; NEU4 (IntAct/BioGRID) [PMID 28514442, 33961781]; NGLY1 (BioGRID) [PMID 33961781]; NOTCH2NLA (IntAct/BioGRID) [PMID 25416956]; NPTX1 (IntAct/BioGRID) [PMID 28514442]; PABIR2 (IntAct/BioGRID) [PMID 26186194, 28514442, 33961781]; PAWR (BioGRID) [PMID 35831314]; PDIA5 (BioGRID) [PMID 26186194]; PLAU (BioGRID) [PMID 33961781]; PLB1 (IntAct/BioGRID) [PMID 28514442, 33961781].
IFI30 interacts with PRC1 (IntAct/BioGRID) [PMID 26186194, 28514442, 33961781]; PSAP (BioGRID) [PMID 35831314]; RAP1GAP (BioGRID) [PMID 33961781]; RPL10 (BioGRID) [PMID 33961781]; RPL9 (BioGRID) [PMID 35831314]; RPL9P7 (BioGRID) [PMID 35831314]; RPL9P8 (BioGRID) [PMID 35831314]; SCRN2 (BioGRID) [PMID 33961781]; SLX4IP (IntAct/BioGRID) [PMID 26186194, 28514442, 33961781]; SNX12 (BioGRID) [PMID 26344197]; SNX27 (BioGRID) [PMID 34315543]; SPG11 (IntAct); SSBP1 (BioGRID) [PMID 33961781]; TAF1 (BIND) [PMID 12808131]; TBP (BioGRID) [PMID 33961781]; TGM1 (IntAct/BioGRID) [PMID 32296183]; TGOLN2 (BioGRID) [PMID 35696571]; TIMP3 (IntAct/BioGRID) [PMID 26186194, 28514442, 33961781]; TJP1 (IntAct/BioGRID) [PMID 26186194, 28514442, 33961781]; TJP2 (IntAct/BioGRID) [PMID 26186194, 28514442, 33961781]; TMEM106B (BioGRID) [PMID 33545068]; TMEM192 (BioGRID) [PMID 33545068]; TMOD1 (BioGRID) [PMID 33961781]; TRIM68 (IntAct/BioGRID) [PMID 26186194, 28514442, 33961781]; TTC31 (IntAct/BioGRID) [PMID 26186194, 28514442, 33961781].
IFI30 interacts with UBE3B (IntAct/BioGRID) [PMID 26186194, 28514442, 33961781]; USP46 (IntAct/BioGRID) [PMID 26186194, 28514442, 33961781]; USP5 (BioGRID) [PMID 35831314]; WDR1 (BioGRID) [PMID 26344197]; ZNF692 (BioGRID) [PMID 33961781].